Phenotype: mitotic recombination: decreased (bleomycin)
Species: Saccharomyces cerevisiae S288C
Database: Saccharomyces Genome Database phenotype annotations
Parent terms: is a mitotic recombination: decreased

Genes whose perturbation gives this phenotype (1):
- ECO1 (Eco1p): conditional, homozygous diploid, permissive temperature (25°C), reciprocal mitotic crossovers occur at an extremely low frequency in mutant cells treated with bleom PMID:20703090
